Organism: Homo sapiens
Source: Harmonizome dataset Pathway Commons Protein-Protein Interactions
Set type: interacting protein
Association: protein-protein associations from low-throughput or high-throughput protein-protein interaction data
Measurement: association by data aggregation

Genes (443):
NRF1 HNRNPK SON RNF7 RALYL BRWD1 UBE2D3 SSR1 CDC34 USP20 PSMB5 VAPB HIF1A HIF3A LANCL1 CALM1 SKP2 LRRC59 AURKA RPL21 SF3A1 KAT5 MCM7 ANKRD40 TOP2A
MCC FKBP8 NKRF PLS3 HNRNPH2 OS9 KLHDC3 RPS17 PGRMC1 HNRNPR HNRNPA2B1 SAR1A NUDC PLOD2 NPLOC4 VARS1 APP TARS1 FKBP1A HNRNPD CCT5 HDAC3 RPL35 MRPS16 YY1AP1
ATM GSK3B ZNF512B DCUN1D1 RPL12 GRN FZR1 RBBP7 PFN2 UBC ILF3 COL4A6 PARP1 KIF3B PRKCD PRKCH RIT1 KIF3A SIRT1 RNF139 NR4A3 HSPA5 HNRNPM TRAFD1 KLF4
NR4A1 LIMD1 DNAJA2 KIF2C RPS10 HDAC2 DNAJA1 EEF1B2 PRKCI MKNK2 ANXA2 SOCS1 GRWD1 NUCLEOLIN RPS5 RPS2 VPS35 RAP1A RPS16 MSH4 ATP5MF CUL3 PFAS RAB7A IVNS1ABP
ALAS1 EEF1D RPSA ECHS1 RPL29 PPM1B SOCS3 DVL2 PARD3 STK16 TPT1 PARD6A COL4A5 MRPL14 MALT1 LYZ CCT6A EPHA4 GDI2 LTV1 SOD2 MYCBP STUB1 SAP130 KAT2A
UBB RAB14 UQCRFS1 SNX3 ELAVL1 RASGRP1 TAGLN2 SEPTIN2 IFT25 MYL6 DGKZ CUL5 SUMO1 KIFAP3 CAPN7 DGKI SAT2 BTF3 LRRC41 BSG UBE2D1 ARF6 RHOC PSMC3 KLHL22
PSMA2 TGFB1I1 RACK1 RAB11A SRP14 POLR2A ATP5PO HNRNPA3 RPS27L NUP155 APRT LMAN1 TOPORS DCAF1 HNRNPC CDK2 PRMT1 CBX1 CBX5 LYPLA1 PAPSS2 TIMM17A WDR26 RPL37A S100A11
STMN1 THOC1 PARK7 CHMP2B EGLN3 HPRT1 TRMT112 MICOS13 SNRPA1 TUBA1A TBCA CUL2 CAB39 KAT2B PEBP1 CNTF WDR11 EIF1AX VMA21 RBPMS SNRNP200 ZYX CCT3 TGM2 DCTN1
HNRNPA1 ATE1 NUDT21 DDX5 SP1 FSCN1 IREB2 DDB1 PIAS4 COL4A1 VAMP3 HSPA8 HDAC1 IMPDH2 OSR1 EPAS1 MRPS23 USP33 RPS6 SMARCC1 TXN CUL1 SUPT16H RPA3 AR
ELOA CARD9 RBX1 SET RPS3A COLGALT1 DCTPP1 RPL30 RAB6A RPL14 HYOU1 PCMT1 CD44 CCNA1 HNRNPL HSPA4 SEC22B P4HB HNRNPLL COL6A1 CBX3 MOB4 DDX3X TKT RPS19
CLU MYCBPAP MYC EXOSC8 RBPMS2 KRTCAP2 FLNA CSNK2A1 MIF PLP2 FASTKD3 UXT DDX17 CCDC59 AARSD1 CYBA LRR1 SLC2A1 PRMT3 EIF5A2 UBR1 CRTAP CHEK2 HSP90AA1 TRIM28
CMC2 ATP5PB ACP1 DDT RPS14 RPL22 PSMD13 CSNK1A1 H2BC7 VBP1 GRPEL1 NOB1 HNRNPH1 RCC2 NEDD8 RB1CC1 NR4A2 UBE2L3 KNTC1 KBTBD7 RPLP0 HNRNPAB RANBP1 WTIP TMCO1
ELOB HSPE1 KLHL13 CUTA PPP2R2B TMED2 ELOC EZR CSTB HNRNPU DTYMK TLE1 RHPN2 TXNDC17 CCT2 CCT4 UCHL1 H1-2 MYL12A RBBP4 SLC3A2 HSPA1B AKR1B1 HAS1 RPS9
RPL7A KLHDC2 JAK2 BCL2L11 ATIC UFC1 FABP5 SARNP UBXN7 EIF3K DNAJA3 POLR2G TMED10 RAB2A P3H1 PRMT8 PPIB RAB1B KLHL12 RPS11 RPS27 FLG EIF5A AJUBA MYDGF
CYCS GLRX5 FEM1B HIF1AN PKD1L3 ITGAL ACLY COL4A3 UBE2V1 GLI1 EGLN1 OTUB1 PLOD3 SSB RPL5 WSB1 RPL11 COTL1 PSMA6 TUBA3C ZNF197 RPS3 SRPRB MCTS1 UBE2N
LPP PITPNB RPL10A PFDN5 E2F1 PSMB1 ACTB CBR1 SPRY2 ATXN2 ADRB2 PSMB3 H2BC13 RPS15A CCT7 FN1 PRDX1 TUBB4B CSTF3 HINT1 CDKN2A TP53 RPL23A CCT8 EP300
UBR5 UBR4 CAPZB RPL18A STK38 CDO1 PCBP1 UBE2M TUBA3E LSM12 VCP CUL4B C3 RAB35 PDCD5 PIN1 MYBBP1A DDX3Y TUBA4A EGLN2 COL4A2 PTGES3 COPS5 SNRNP70 GSPT1
COX5A JMJD1C IARS1 TCP1 H4C6 MRPL58 PFDN2 OTUD7A PCGF2 RAB5C PRKCZ UBE2K KIF5B PTPN14 MTPN XRCC5 HNRNPDL CCDC82

Gene set: VHL
von Hippel-Lindau tumor suppressor, E3 ubiquitin protein ligase. Von Hippel-Lindau syndrome (VHL) is a dominantly inherited familial cancer syndrome predisposing to a variety of malignant and benign tumors. A germline mutation of this gene is the basis of familial inheritance of VHL syndrome. The protein encoded by this gene is a component of the protein complex that includes elongin B, elongin C, and cullin-2, and possesses ubiquitin ligase E3 activity. This protein is involved in the ubiquitination and degradation of hypoxia-inducible-factor (HIF), which is a transcription factor that plays a central role in the regulation of gene expression by oxygen. RNA polymerase II subunit POLR2G/RPB7 is also reported to be a target of this protein. Alternatively spliced transcript variants encoding distinct isoforms have been observed. [provided by RefSeq, Jul 2008] (NCBI Entrez Gene Database, 7428)
Link: http://www.ncbi.nlm.nih.gov/gene/7428
